Organism: Homo sapiens
Source: miEAA, NPInter mature

microRNAs (1):
- hsa-miR-769-3p

microRNA set: DLX4
